Organism: Sus scrofa
Source: Gene Ontology annotations
Aspect: biological process
Evidence codes: IEA electronic annotation

Genes annotated directly (1):
- SLC29A2 (solute carrier family 29 member 2): involved in, IEA

GO term: uracil transmembrane transport
The process in which uracil is transported across a membrane.
Identifier: GO:1903791
Parent terms: is a uracil transport; is a pyrimidine nucleobase transmembrane transport
